# NAADP-sensitive calcium-release channel activity

Organism: Canis lupus familiaris
Source: Gene Ontology annotations
Aspect: molecular function
Evidence codes: IBA biological aspect of ancestor; IEA electronic annotation

Enables the transmembrane transfer of a calcium ion by a channel that opens when nicotinic acid adenine dinucleotide phosphate (NAADP) has been bound by the channel complex or one of its constituent parts.

Genes annotated directly (5):
- MCOLN1 (mucolipin TRP cation channel 1): enables, IBA; IEA
- MCOLN2 (mucolipin TRP cation channel 2): enables, IBA; IEA
- MCOLN3 (mucolipin TRP cation channel 3): enables, IBA; IEA
- TPCN1 (two pore segment channel 1): enables, IEA
- TPCN2 (two pore segment channel 2): enables, IEA

Identifier: GO:0072345
Parent terms: is a intracellularly gated calcium channel activity
